RNA-templated DNA biosynthetic process
Candida tropicalis MYA-3404, Gene Ontology annotations

A DNA biosynthetic process that uses RNA as a template for RNA-dependent DNA polymerases (e.g. reverse transcriptase) that synthesize the new strand.

Identifier: GO:0006278
Synonyms: RNA-dependent DNA biosynthetic process
Parent terms: is a DNA biosynthetic process
Child terms with annotated genes: telomere maintenance via telomerase (3)
Aspect: biological process
Evidence codes: IEA electronic annotation

Genes annotated directly (3):
- CTRG_02363 (uncharacterized protein): acts upstream of or within, IEA
- CTRG_05088 (uncharacterized protein): acts upstream of or within, IEA
- TERT (Tertp): acts upstream of or within, IEA

Further genes annotated to more specific terms (2):
- EST3 (telomerase subunit)
- EST1 (Est1p)
